Organism: Homo sapiens
Source: Harmonizome

## pentose biosynthetic process
The chemical reactions and pathways resulting in the formation of a pentose, any monosaccharide with a chain of five carbon atoms in the molecule. (Gene Ontology, GO_0019322)
Genes: G6PD, PGD, TALDO1, TKT

## cellular response to fructose stimulus
Any process that results in a change in state or activity of a cell (in terms of movement, secretion, enzyme production, gene expression, etc.) as a result of a fructose stimulus. (Gene Ontology, GO_0071332)
Genes: SLC26A6, SLC2A5, XBP1

## cellular response to brefeldin a
Any process that results in a change in state or activity of a cell (in terms of movement, secretion, enzyme production, gene expression, etc.) as a result of a brefeldin A stimulus. (Gene Ontology, GO_0071238)
Genes: MYDGF

## myeloid cell apoptotic process
Any apoptotic process in a myeloid cell, a cell of the monocyte, granulocyte, mast cell, megakaryocyte, or erythroid lineage. (Gene Ontology, GO_0033028)
Genes: ARF6, CTSL, HCAR2, IFNG, IL6, IRF3

## gamma-tubulin complex localization
Any process in which a gamma-tubulin complex is transported to, or maintained in, a specific location. (Gene Ontology, GO_0033566)
Genes: CEP72, MZT1

## positive regulation of muscle atrophy
Any process that activates or increases the frequency, rate or extent of muscle atrophy. (Gene Ontology, GO_0014737)
Genes: MYOG

## detection of peptidoglycan
The series of events in which a peptidoglycan stimulus is received by a cell and converted into a molecular signal. Peptidoglycan is a bacterial cell wall macromolecule. (Gene Ontology, GO_0032499)
Genes: NOD2, TREM2

## metanephric s-shaped body morphogenesis
The process in which the metanephric S-shaped body is generated and organized. The metanephric S-shaped body is the successor of the metanephric comma-shaped body that contributes to the morphogenesis of a nephron in the metanephros. (Gene Ontology, GO_0072284)
Genes: LHX1, PAX8, PDGFRB, PKD2, WT1

## viral penetration into host nucleus
The crossing by the virus of the host nuclear membrane, either as naked viral genome or for small viruses as an intact capsid. (Gene Ontology, GO_0075732)
Genes: KPNA3, NUP153

## male pronucleus assembly
The conversion at fertilization of the inactive sperm nucleus into a male pronucleus with its chromosomes processed for the first zygotic division. (Gene Ontology, GO_0035039)
Genes: WBP2NL

## regulation of norepinephrine uptake
Any process that modulates the frequency, rate or extent of the directed movement of the neurotransmitter norepinephrine into a cell. (Gene Ontology, GO_0051621)
Genes: SNCA

## aldonic acid catabolic process
The chemical reactions and pathways resulting in the breakdown of aldonic acid, a monocarboxylic acid with a chain of three or more carbon atoms, derived from an aldose by oxidation of the aldehydic group. (Gene Ontology, GO_0046176)
Genes: IDNK

## anagen
The growth phase of the hair cycle. Lasts, for example, about 3 to 6 years for human scalp hair. (Gene Ontology, GO_0042640)
Genes: SPINK5

## regulation of nk t cell activation
Any process that modulates the frequency, rate or extent of natural killer T cell activation. (Gene Ontology, GO_0051133)
Genes: CD300A, HSPH1, IL12A, IL12B, IL23A, IL23R

## thyroid hormone catabolic process
The chemical reactions and pathways resulting in the breakdown of any of the compounds secreted by the thyroid gland, largely thyroxine and triiodothyronine. (Gene Ontology, GO_0042404)
Genes: DIO3

## leucine catabolic process
The chemical reactions and pathways resulting in the breakdown of leucine, 2-amino-4-methylpentanoic acid. (Gene Ontology, GO_0006552)
Genes: AUH, HMGCL, IVD, MCCC1, MCCC2

## response to erythropoietin
Any process that results in a change in state or activity of a cell or an organism (in terms of movement, secretion, enzyme production, gene expression, etc.) as a result of an erythropoietin stimulus. Erythropoietin is a glycoprotein hormone that controls erythropoiesis. (Gene Ontology, GO_0036017)
Genes: MT1X, MT2A

## positive regulation of deoxyribonuclease activity
Any process that activates or increases the frequency, rate or extent of deoxyribonuclease activity, the hydrolysis of ester linkages within deoxyribonucleic acid. (Gene Ontology, GO_0032077)
Genes: PCNA

## cardiac right ventricle formation
The developmental process pertaining to the initial formation of a right cardiac ventricle from unspecified parts. (Gene Ontology, GO_0003219)
Genes: HAND1, HAND2, NOTCH1, SMARCD3

## trna thio-modification
The addition a sulfur atom to a nucleotide in a tRNA molecule. (Gene Ontology, GO_0034227)
Genes: CTU1, CTU2, MOCS3, URM1

## cardioblast anterior-lateral migration
The orderly movement of a cardioblast toward the head and laterally to form the heart field. A cardioblast is a cardiac precursor cell. It is a cell that has been committed to a cardiac fate, but will undergo more cell division rather than terminally differentiating. (Gene Ontology, GO_0003259)
Genes: MESP1

## regulation of detection of glucose
Any process that modulates the frequency, rate or extent of detection of glucose. (Gene Ontology, GO_2000970)
Genes: FOXA2

## protein complex oligomerization
The association of two or more multisubunit protein complexes to form dimers or other multimers of a protein complex. (Gene Ontology, GO_0035786)
Genes: MCU

## glucosylceramide catabolic process
The chemical reactions and pathways resulting in the breakdown of glucosylceramides, any compound formed by the replacement of the glycosidic hydroxyl group of a cyclic form of glucose by a ceramide group. (Gene Ontology, GO_0006680)
Genes: GBA1, GBA2

## oligodendrocyte apoptotic process
Any apoptotic process in an oligodendrocyte. Oligodendrocytes belong to a class of large neuroglial (macroglial) cells in the central nervous system, where they form the insulating myelin sheath of axons. (Gene Ontology, GO_0097252)
Genes: TNFRSF21, TP53

## oxygen homeostasis
A homeostatic process involved in the maintenance of an internal steady state of oxygen within an organism or cell. (Gene Ontology, GO_0032364)
Genes: ALAS2, EGLN1, HIF1A, CIAO3, SOD2, WNT7B

## gamma-aminobutyric acid catabolic process
The chemical reactions and pathways resulting in the breakdown of gamma-aminobutyric acid (GABA, 4-aminobutyrate), an amino acid which acts as a neurotransmitter in some organisms. (Gene Ontology, GO_0009450)
Genes: ABAT, ALDH5A1

## pentitol catabolic process
The chemical reactions and pathways resulting in the breakdown of pentitols, any alditol with a chain of five carbon atoms in the molecule. (Gene Ontology, GO_0019527)
Genes: SORD

## interleukin-12-mediated signaling pathway
A series of molecular signals initiated by the binding of interleukin-12 to a receptor on the surface of a cell, and ending with regulation of a downstream cellular process, e.g. transcription. (Gene Ontology, GO_0035722)
Genes: IL12RB1, JAK2, PLCB1

## heme export
The directed movement of heme out of a cell or organelle. (Gene Ontology, GO_0097037)
Genes: FLVCR1, HRG


Collection: GO Biological Process Annotations 2015
